Organism: Homo sapiens
Source: DisGeNET, all sources
Class: Neoplastic Process

Score below 0.1, mostly text-mined (18):
CD274, AR, CGA, CGB3, HTC2, INHA, PAK1, RPE65, SLC22A4, UVRAG, TP63, CKAP4, ZBTB7A, AKIRIN2, VSIR, CD276, CGB5, CGB8

Disease: Trophoblastic Tumor, Placental Site
UMLS: C0206666
